Compound: WAY-625826
Species: Homo sapiens
Database: Probes & Drugs

Targets (6):
- MEN1 (menin 1): biochemical pActivity 4.95
- ALDH1A1 (aldehyde dehydrogenase 1 family member A1): biochemical pActivity 4.45
- KDM4E (lysine demethylase 4E): biochemical pActivity 4.55
- HPGD (15-hydroxyprostaglandin dehydrogenase): biochemical pActivity 4.65
- MAPT (microtubule associated protein tau): biochemical pActivity 5.07
- KMT2A (lysine methyltransferase 2A): biochemical pActivity 4.95
